Transcription factor: RFX7 (regulatory factor X7)
Species: Homo sapiens
Database: ChEA3 tissue library, cervix
Content: genes co-expressed with the factor in samples of this tissue

Co-expressed genes (300):
MED14, GREB1L, FANCI, MRTFB, NUP62CL, KIF21A, ZNF41, SIN3A, ZNF182, SMC1A, KLRC4, QSER1, OGA, COL4A5, ATAD2, MYO1E, IPO9, VPS39, ZNF592, NFATC2IP, PHKA1, ZC3HAV1L, NPEPPS, ANKRD17, KDM3A,
SPIN2A, MSH3, NUP153, MN1, SMC4, TENT4A, SHTN1, ITPRID2, TATDN2P2, KLRC3, XPO6, CUZD1, OCRL, CNOT1, WWP1, GOLGA8A, PUM2, CDAN1, MED12, ZNF609, FLNB, SP1, TUBGCP4, MADD, NAA40,
NCAPG2, TOPBP1, PHF8, CH17-431G21.1, CTC-448F2.6, SMYD2, CDCA7L, INTS7, ACAD9, MACROH2A1, PPIP5K1, RBM12, RPS6KA3, SUN1, FBXL4, AHCTF1, CH17-258A22.4, ASXL1, ILF3, SPIRE1, TBC1D3L, CPNE7, CPSF7, ASXL2, CDK5RAP2,
DDI2, RAB11FIP1P1, PGAM1P7, PRRC2B, TAB3, TICRR, RBM3, PDE8B, ERCC6, ZBED10P, PAWR, RNF216, AKAP1, ZNF507, KLRC2, ELAPOR2, HEATR1, ASPM, BRWD3, ANKRD61, MTHFD1L, DHX36, PHB1P6, SIK1, CASC3,
MTG1, JADE3, LIMCH1, RNF121, SIM2, PABIR2, GMPS, POLA1, SPRN, BRCA1, IPO8, CRYZP1, NF1, CTD-2318O12.1, DERL3, UBE3C, BTRC, ICE1, DTL, NR2C2, WDR76, TRAK1, HACD3, TTI1, PLEKHA6,
CHD6, USP24, COL4A6, SF3B3, FAM156A, EFL1, PRKDC, AC021876.4, NUP160, KRT20, MKI67, KRT12, TMEM185A, KIAA0753, HUWE1, CTTN, PIK3C2A, UTP25, TMEM164, RCOR3, STAMBPL1, AP4E1, RP11-551L14.7, CAP2P1, SDHAP3,
SIAH3, PARP6, CCDC120, TEAD1, OSBPL3, IGF2BP3, IREB2, MSH2, EIF4HP2, THSD4, NPM1P9, CENPP, KAT2A, IGF1R, DND1P1, RP11-2C24.9, USP13, DDX31, HECTD2, CDK13, GOLGA8B, CPLANE1, CHAF1A, MCM4, ITPR3,
TLCD3A, KHNYN, ZNF770, SPICE1, OSBP2, DIAPH1, BUB1B, GPRC5A, ESYT2, OSMR, PICALM, SPIN3, ARFGEF2, KDM3B, SDHAP2, NIPA1, ABCC1, RAD50, RBL1, RHPN2, MCM3, TARBP1, INPPL1, SLC27A3, CENPO,
KRT39, KIF23, MARCHF6, KIF15, NUP205, MTR, ZFR, CASK, MUC16, DUSP5P1, RP11-564D11.3, RALGAPB, TANC1, SPG11, CEP192, GPAM, NCOA6, NFXL1, IQGAP1, SMARCC1, RP11-227D13.2, ZKSCAN8, CRTC3, GRB10, XPO5,
CAMKK1, UHRF1, POGK, CCHCR1, CAPRIN1, TOP2A, DROSHA, MGA, YY2, KNL1, ARPC3P1, SMG7, ARHGEF7, OTULIN, AC138969.4, VCL, LRP8, RP11-537E18.1, FERP1, DMRTA1, GPR135, INO80, RP11-573M3.3, SFMBT2, KIF24,
PRMT3, SLC16A8, RP11-599J14.2, CLDN20, FUS, NUP214, RP11-5N19.3, HMGB3P9, TRPC4AP, DPY19L1, GLCE, GSDME, POLE, RYR2, NOD1, E2F1, GAD1, ALMS1, RP11-403I13.10, DDX12P, TRIO, TAF4, ULK1, CALB1, PHF3,
FAN1, WDR5, SLC9A6, CAD, DOCK1, MCM2, FOXJ3, HSFX1, TP53BP1, GTSE1, AC011330.5, CHIC1, CPSF6, MYOF, DNMT1, TNPO1, SNX33, STAT5B, WASH7P, SPIN2B, PHF14, CNTF, CEP250, SLC46A1, AC005042.2
